Organism: Homo sapiens
Source: miEAA, miRPathDB GO Cellular component mature

microRNAs (3):
hsa-miR-1-3p, hsa-miR-30a-5p, hsa-miR-648

microRNA set: COPI-coated vesicle membrane
